# Mature neutrophil, Peripheral blood

Organism: Mus musculus
Source: CellMarker 2.0
Tissue: Peripheral blood
Condition: normal

Marker genes (5):
- Hmox1 (heme oxygenase 1): experiment (PMID 32960815)
- Hmox2 (heme oxygenase 2): experiment (PMID 32960815)
- Sod2 (superoxide dismutase 2, mitochondrial): experiment (PMID 32960815)
- Srxn1 (sulfiredoxin 1 homolog (S. cerevisiae)): experiment (PMID 32960815)
- Txnrd1 (thioredoxin reductase 1): experiment (PMID 32960815)

Cell Ontology: CL:0000096
Papers: ROS-producing immature neutrophils in giant cell arteritis are linked to vascular pathologies. JCI insight 2020 (PMID 32960815)
